Organism: Mus musculus
Source: UniBind robust binding sites (part 5 of 6)
Method: ChIP-seq peaks with a well-placed motif match, within 1000 bases of a transcription start site; from most of the collection's experiments

Genes with a site, most supported first, continued:
Pigh, Rdh12, Rad51b, 9430078K24Rik, Gm47765, Gm26796, Slc8a3, Cox16, Med6, Map3k9, ENSMUSG00000113303, Papln, Acot2, Dnal1, ENSMUSG00000113052, Fam161b, Coq6, D030025P21Rik, 4732487G21Rik, Esrrb, Vash1, ENSMUSG00000088403, Gm15745, Ahsa1, Vipas39,
ENSMUSG00000106561, Ism2, Pramel51, Tshr, Cep128, 4930474N09Rik, 3300002A11Rik, Gm47132, Dglucy, Fbln5, Golga5, Ubr7, Gm20604, Gon7, Gm28051, Serpina3h, Gm49732, Gm47650, Glrx5, ENSMUSG00000088789, ENSMUSG00000113722, Bdkrb2, Gm48807, Ccnk, Setd3,
Mir345, Wars1, Wdr25, Begain, Gm34785, Ppp2r5c, Mok, 4921507G05Rik, ENSMUSG00000091498, Traf3, ENSMUSG00000097381, Lbhd2, ENSMUSG00000097081, Tnfaip2, Gm40578, Mark3, 2810029C07Rik, Ckb, Atp5mj, Tdrd9, Mir203, Adss1, Akt1, ENSMUSG00000103898, Dync2i1,
ENSMUSG00000099907, Asb13, Calm5, Akr1e1, ENSMUSG00000094772, 1700016G22Rik, Pfkp, ENSMUSG00000114017, Wdr37, Gm48374, Gm8784, Mtr, Gpr137b, B3galnt2, Gm18856, Gm30893, ENSMUSG00000114057, Inhba, Sfrp4, Elmo1, Zscan12, ENSMUSG00000082396, Zkscan8, H4c11, Pom121l2,
Gm11292, Gm11333, H4c6, H3c6, H1f1, Ripor2, 4932702P03Rik, Sox4, Hus1b, A530084C06Rik, Foxc1, Wrnip1, Serpinb1a, Serpinb1c, Fam217a, Tex56, Gm48763, ENSMUSG00000114746, ENSMUSG00000114708, ENSMUSG00000100760, ENSMUSG00000114828, Snrnp48, Gm26688, Gm35160, Pak1ip1,
A730081D07Rik, Gm48344, Adtrp, Cd83, ENSMUSG00000088203, 5033430I15Rik, Atxn1, Rbm24, Cap2, ENSMUSG00000114752, Kif13a, A930002C04Rik, Rnf144b, Zfp169, ENSMUSG00000053181, Ptpdc1, Phf2, ENSMUSG00000086889, Gm25394, Gm22199, Auh, Drd1, Sfxn1, ENSMUSG00000025867, Gprin1,
Eif4e1b, Gm16249, Gm31188, Nsd1, Mxd3, Pfn3, Mir6943, Mir6945, Pcbd2, Idnk, Gm48295, Ubqln1, Gm47918, ENSMUSG00000114623, ENSMUSG00000114787, Gm46419, Isca1, ENSMUSG00000089875, ENSMUSG00000114490, Gm48488, Dapk1, ENSMUSG00000113504, Gm3604, ENSMUSG00000095876, ENSMUSG00000076246,
Zfp935, Fbp2, Mir27b, Mir23b, Mir24-1, Gm47390, Ctsl, Cdk20, ENSMUSG00000113696, Gm10775, Gm48170, Zfp640, Uqcrb, Ramacl, Zfp459, Zfp58, Zfp87, Gm26965, Zfp729b, Ube2ql1, Irx1, D730050B12Rik, Mrpl36, Eprn, Exoc3,
Gm47435, Erap1, Glrx, Cox7c, Edil3, Zcchc9, Ankrd34b, ENSMUSG00000090907, Fam151b, Arsb, Gm47210, Snora47, Gm22661, Gm48730, ENSMUSG00000100475, Poc5, Hmgcr, Ankrd31, Enc1, Arhgef28, Btf3, Gm9828, Foxd1, Tmem171, ENSMUSG00000097828,
Mccc2, Ccdc125, Kdg4, ENSMUSG00000085340, Cenph, Cd180, Adamts6, Rgs7bp, Ercc8, Ndufaf2, Plk2, ENSMUSG00000085204, Ddx4, Slc38a9, Gm47850, Mcidas, ENSMUSG00000074650, ENSMUSG00000114962, Itga1, Gm49395, Gm26349, Tmem267, 3110070M22Rik, Nim1k, ENSMUSG00000114369,
ENSMUSG00000091563, Gm3264, ENSMUSG00000072723, Gm26661, Gm5087, Synpr, Cdhr18, Thoc7, Rarb, Gm48162, Thrb, Nr1d2, Rpl15, Nkiras1, Ube2e2, Saysd1, ENSMUSG00000084942, ENSMUSG00000114875, Samd8, Comtd1, Kcnma1, 4930519K11Rik, Rps24, ENSMUSG00000114288, Erc2,
Cacna2d3, Mustn1, Nt5dc2, Chat, ENSMUSG00000097794, Slc18a3, Drgx, Ptpn20, Npy4r, Fam25a, Gm17110, Gm49012, Gm49032, Gm49364, Fermt2, Bmp4, Gmfb, Gch1, ENSMUSG00000021846, ENSMUSG00000087756, Otx2, Ap5m1, Exoc5, Slc35f4, Parp2,
Rpph1, Osgep, Apex1, Gm49342, Pnp, Rnase4, Ang, Tmem253, Hnrnpc, Slc7a7, Mrpl52, Haus4, Ajuba, Efs, Ap1g2, Jph4, Carmil3, Ipo4, Rabggta, Sdr39u1, Mphosph8, Btf3-ps18, Gja3, Eef1akmt1, 1700039M10Rik,
Xpo4, Lats2, Gm49361, Rcbtb1, Sacs, Kpna3, Rnaseh2b, Ints6, Ctsb, Mtmr9, ENSMUSG00000087652, Extl3, Bnip3l, Ppp2r2a, Dock5, Sorbs3, Hr, Rb1, Med4, Kctd4, Serp2, Vwa8, Kbtbd7, Bora, Mzt1,
Gm49218, ENSMUSG00000054391, ENSMUSG00000115821, ENSMUSG00000053821, ENSMUSG00000114980, Pou4f1, Ndfip2, ENSMUSG00000115548, Mir17hg, Gpc5, Gpr180, Dnajc3, ENSMUSG00000115835, Slc15a1, Gm5089, Zic2, 2610035F20Rik, Fbxo4, Ptger4, ENSMUSG00000115093, Nipbl, Brix1, Rad1, Gm8174, Tars1,
Gm49106, Gm49107, ENSMUSG00000107344, Gm49277, Gm49162, ENSMUSG00000097452, Basp1, Gm5468, ENSMUSG00000115138, Ank, Cmbl, Sdc2, Erich5, Rida, Pop1, Nipal2, ENSMUSG00000115811, Snx31, ENSMUSG00000115834, Gm49282, ENSMUSG00000097679, Gm49312, ENSMUSG00000115070, Slc25a32, Dcaf13,
Ebag9, Kcnv1, Mir1907, Ext1, Samd12, Enpp2, Col14a1, Sntb1, ENSMUSG00000115200, Zhx2, Derl1, Fbxo32, Gm15943, Ndufb9, Tatdn1, Mtss1, Gm36677, Adcy8, Khdrbs3, Col22a1, Ago2, Adgrb1, ENSMUSG00000093340, Arc, Rhpn1,
Gm9568, Ccdc166, Mapk15, Eppk1, Grina, Scx, Gm17271, Commd5, ENSMUSG00000116298, ENSMUSG00000116413, Rac2, Mfng, Card10, Cdc42ep1, ENSMUSG00000116287, Gm49471, Pla2g6, Gtpbp1, Tnrc6b, Gm49512, Gm49406, Gm17597, ENSMUSG00000116157, Ndufb11b, Xrcc6,
Desi1, Cenpm, Septin3, Naga, Gm29019, Pacsin2, Ttll1, Ttll12, Scube1, Mpped1, ENSMUSG00000116072, Samm50, Pkdrej, Trmu, Gm49548, Zbed4, ENSMUSG00000093831, Plxnb2, Adm2, Sco2, Cimap1b, Klhdc7b, Syce3, ENSMUSG00000086602, Alg10,
Mir7648, Kif21a, Slc2a13, ENSMUSG00000097068, Yaf2, Adamts20, Nell2, Gm17546, ENSMUSG00000095638, Gm49506, Rpap3, Col2a1, Or11m3, Kansl2, Ccnt1, Spmip11, Rnd1, Gm34152, Wnt1, Gm49442, Gm49449, Faim2, Aqp5, Smarcd1, ENSMUSG00000116250,
Gm25897, ENSMUSG00000092014, Tmprss12, Slc11a2, Gm5475, Espl1, Gm49479, Myg1, Hotair, ENSMUSG00000098572, Hoxc11, Hoxc9, Hoxc4, Gm10830, ENSMUSG00000101356, D930007P13Rik, Hnrnpa1, Copz1, Gm49482, Itga5, Zfp174, ENSMUSG00000005983, Ift38, ENSMUSG00000103481, Trap1,
Tfap4, Vasn, Hmox2, Gm15835, Sec14l5, Alg1, ENSMUSG00000008658, Atf7ip2, Clec16a, Shisa9, Snai2, Ube2v2, Prkdc, Mcm4, Dnm1l, Gm49595, Ube2l3, Aifm3, Dgcr8, Parl, Camk2n2, Clcn2, Gm9536, Liph, Etv5,
Gm15651, Dnajb11, Tbccd1, Fetub, Eif4a2, Lpp, P3h2, Cldn1, Gmnc, Gm20040, ENSMUSG00000101888, ENSMUSG00000116581, Gm49695, Gm46560, Gm26769, Smbd1, ENSMUSG00000084581, Sema5b, Parp14, Parp9, Dtx3l, Kpna1, ENSMUSG00000086324, Wdr5b, Fam162a,
Mix23, Iqcb1, Golgb1, Gm49599, Stxbp5l, Lrrc58, Gpr156, Timmdc1, Tigit, Gm49735, Gramd1c, Sidt1, Atg3, Slc35a5, Cd200, Tagln3, Gm15640, 1700116B05Rik, Alcam, ENSMUSG00000076360, Tmem45a, Gm15839, Filip1l, Crybg3, Epha6,
ENSMUSG00000089685, Arl13b, Chmp2b, Cadm2, Robo1, Rbm11, Hspa13, Nrip1, E330011O21Rik, Btg3, Ncam2, Mir155hg, Gabpa, Atp5pf, Gm32865, Bach1, ENSMUSG00000055972, Gm49727, Olig1, Atp5po, ENSMUSG00000087190, ENSMUSG00000099268, Clic6, Gm49725, Hlcs,
Dyrk1a, ENSMUSG00000116838, 4930517M08Rik, Gm41517, Arid1b, Ldhal6b, Tmem242, Tmem181a, Dynlt1f, Fndc1, Rnaset2a, Gm49673, Cep43, Prr18, Gm34684, Tcte2, Gm49936, Gm34567, Fam120b, Pdcd2, Chd1, ENSMUSG00000116944, Zfp960, Zfp160, Zfp51,
Gm49691, Gm50433, Zfp820, ENSMUSG00000098164, 6330415G19Rik, Tedc2, Pgp, Snord60, ENSMUSG00000080342, Rpl3l, Igfals, Mrps34, Eme2, Clcn7, Uqcc4, Chtf18, Rpusd1, Rhbdl1, Mettl26, Gm16278, Prr35, D630044L22Rik, ENSMUSG00000118105, Rgs11, Luc7l,
Gm50269, ENSMUSG00000094969, Nkx2-5, Mir3083, Zbtb9, Gm50253, Bak1, Mapk14, Stk38, Trp53cor1, Fgd2, Gm50250, Gm50245, ENSMUSG00000094785, ENSMUSG00000118119, Umodl1, Tff2, Slc37a1, ENSMUSG00000118157, Gm50138, Gm38099, Gm50225, Pdxk-ps, Ephx3, Brd4,
Gm26549, Akap8l, A530088E08Rik, Cyp4f17, Zfp871, ENSMUSG00000091968, Zfp870, Cyp4f13, Zfp763, Slc39a7, Rxrb, Gm20427, Gnl1, Prr3, Adgrf5, 1700071M16Rik, Tdrd6, Enpp5, Gm17080, 1600014C23Rik, Gtpbp2, Slc22a7, Ttbk1, Cul9, Srf,
Cnpy3, Ubr2, Gm50461, Usp49, Gm15556, Rftn1, Efhb, ENSMUSG00000117111, Slc5a7, Shd, Stap2, Chaf1a, Sema6b, Tnfaip8l1, Dpp9, Mir7b, A230051N06Rik, Znrf4, Rpl36, Ndufa11, Vmac, Acsbg3, Clpp, Pspn, Dennd1c,
Tubb4a, Cd70, Vav1, Nudt12, Efna5, Gm49927, Gm36201, Tmem200c, Gm38593, ENSMUSG00000117053, ENSMUSG00000097282, Gm41609, ENSMUSG00000097154, Lpin2, Lbh, Srd5a2, Prkd3, ENSMUSG00000117415, Ttc39d, ENSMUSG00000117375, Tmem178, Eml4, C430042M11Rik, ENSMUSG00000117431, Dync2li1,
Gm49969, Abcg8, Six3, Prkce, Ttc7, 4833418N02Rik, Gm15978, 0610012D04Rik, Lhcgr, ENSMUSG00000071033, ENSMUSG00000105477, Gm20939, Cul2, Greb1l, Snrpd1, Cables1, Cabyr, Zfp521, E430002N23Rik, Nol4, Gm16558, Ammecr1l, Myo7b, Gypc, Wdr36,
Gm50392, Epb41l4aos, Gm23639, Gm22788, Gm50265, ENSMUSG00000096804, Nme5, Cdc23, Gfra3, Prob1, Dnajc18, Wdr55, Dnd1, Hars1, Hars2, Zmat2, Pcdhga8, Gm37165, Pcdhgb7, Hdac3, Arap3, Kctd16, Lars1, Tcerg1, Spink1,
A930012L18Rik, Mcc, Kcnn2, Pggt1b, Prr16, Sncaip, Csnk1g3, Gm50361, Zfp608, Gm4221, ENSMUSG00000086607, Fbn2, Adamts19, Smim3, Slc6a7, Ppargc1b, Mir145a, Mir143, Il17b, Piezo2, Fech, ENSMUSG00000114210, Gm50115, Gm50462, Gm50256,
Mppe1, ENSMUSG00000117889, Rab27b, Ska1, Myo5b, Rpl17, Gm23301, Snord58b, Pias2, St8sia5, ENSMUSG00000073532, Epg5, Pard6g, Rbfaos, Hsbp1l1, ENSMUSG00000097593, Kcng2, Ctdp1, Gm50209, Gm50424, Gm50423, Gm30889, Gm50413, Tshz1, ENSMUSG00000118225,
Dipk1c, ENSMUSG00000089760, Cbln2, Gm45871, Lrp5, Aldh3b1, Acy3, Rad9a, Gm30082, Ssh3, Grk2, Ccs, Ccdc87, Bbs1, Tmem151a, Yif1a, Gal3st3, Cst6, Ccdc85b, Ehbp1l1, Gm16538, Fam89b, Malat1, Syvn1, Tm7sf2,
Batf2, Gpha2, Men1, ENSMUSG00000079467, Mir5046, Gm53015, Nudt22, Trpt1, Macrod1, ENSMUSG00000096774, Plaat3, Tmem223, Hnrnpul2, Ttc9c, ENSMUSG00000118330, Ms4a13, 4930526L06Rik, Mrpl16, Patl1, Gna14, Prune2, Gm50277, Trpm6, ENSMUSG00000118047, Cemip2,
Trpm3, Mir1192, Entrep1, ENSMUSG00000096796, Pgm5, Gm34432, Dmrt2, 2610016A17Rik, Pum3, Plgrkt, ENSMUSG00000058816, ENSMUSG00000118513, Fas, Slc16a12, ENSMUSG00000087783, Hectd2, Ppp1r3c, Gm50112, Cyp26a1, Ffar4, Tctn3, Entpd1, ENSMUSG00000097740, Pik3ap1, ENSMUSG00000088220,
Frat1, Pi4k2a, Marveld1, ENSMUSG00000117728, Pyroxd2, Nkx2-3, Cutc, Cox15, 4933403J19Rik, Scd2, Gm50334, ENSMUSG00000117823, Slf2, Tlx1, Btrc, ENSMUSG00000114673, Fbxl15, Actr1a, Sufu, Trim8, Calhm2, Gm50339, Cfap43, Gsto2, Sorcs1,
Gm30381, ENSMUSG00000097636, Acsl5, Gm32441, Adrb1, Ccdc186, Ccdc172, Eno4, Slc18a2, Gm29261, ENSMUSG00000043623, Fam204a, Sfxn4, Csf2ra, Mcm10, Ccdc3, Dhtkd1, Usp6nl, ENSMUSG00000118578, Taf3, ENSMUSG00000103570, Itih5, Gm13261, Prkcq, Ankrd16,
C1ql3, ENSMUSG00000083305, Plxdc2, Spag6, Ptf1a, Ptf1aos, ENSMUSG00000056329, ENSMUSG00000065644, Enkur, Thnsl1, Apbb1ip, Gm13422, Spopl, Pax8, Noxa1, Gm38287, Stpg3, Rnf208, Lrrc26, Grin1os, Grin1, Npdc1, Abca2, Clic3, C8g,
Fbxw5, Phpt1, Ajm1, Sohlh1, Gm27196, Dipk1b, Gm22879, Gm24134, Gm13398, Fam163b, AA645442, Wdr5, Rxra, Ppp1r26, Prrt1b, Coq4, Trub2, ENSMUSG00000039798, Dolpp1, ENSMUSG00000075416, ENSMUSG00000085491, Hmcn2, Qrfp, Fibcd1, Prrc2b,
Mir3154, Mir199b, Gm23369, Eng, Sh2d3c, ENSMUSG00000086904, Pbx3, Gm13448, ENSMUSG00000083533, Lhx6, Or1j9-ps1, Gm27197, Gm13589, Nek6, Nr5a1, ENSMUSG00000087164, Olfml2a, Gm13474, Wdr38, ENSMUSG00000085755, Gm13504, Lypd6b, Mmadhc, Gm13483, Tnfaip6,
Kcnj3, Acvr1c, 5330411J11Rik, Gm13551, Baz2b, ENSMUSG00000086603, Dpp4, Fign, Scn1a, Gm13629, Fastkd1, Gad1os, ENSMUSG00000086699, Cybrd1, Slc25a12, Hat1, Metap1d, Dlx2, Gm13663, Rapgef4, ENSMUSG00000085439, Sp9, Scrn3, Cirsr, Chrna1,
Gm13672, Hoxd3, Hoxd4, Haglr, ENSMUSG00000089015, Fkbp7, Plekha3, Ttn, ENSMUSG00000105724, Ccdc141, Sestd1, Gm13661, Itprid2, Zfp804a, Med19, Tmx2, Gm28635, ENSMUSG00000097187, Timm10, Ssrp1, P2rx3, Fnbp4, C1qtnf4, Psmc3, Gm13778,
Acp2, ENSMUSG00000086206, F2, ENSMUSG00000083951, Mapk8ip1, 4631405J19Rik, Alx4, Accsl, Gm13889, Hsd17b12, ENSMUSG00000093033, ENSMUSG00000075020, Prr5l, Ldlrad3, Slc1a2, Caprin1, ENSMUSG00000081010, Gm24644, ENSMUSG00000077236, 4930527A07Rik, Elp4, Immp1l, Mettl15, Gm20638, Platr8,
Ccdc34, Gm22676, Ryr3, Scg5, Dph6, Gm13972, Meis2, Spred1, Rasgrp1, Thbs1, Gm13986, Eif2ak4, Bub1b, Ccdc9b, Ccdc32, Rad51, Ppp1r14d, Rtf1, Mapkbp1, Mapda, Lcmt2, Gm14978, Terb2, Patl2, Duoxa2,
Duox2, Slc30a4, Dut, Fbn1, Prom2, Mrps5, Zfp661, Bub1, ENSMUSG00000087528, Ckap2l, Gm14023, Gm28196, Snrpb, Itpa, Mir6973b, Adissp, Cenpb, Ap5s1, Mavs, Pank2, ENSMUSG00000081662, Ism1, ENSMUSG00000085071, Snrpb2, Pcsk2,
Pcsk2os1, Sec23b, Slc24a3, Xrn2, Nkx2-4, Sstr4, Nxt1, Cstdc1, Gm14133, ENSMUSG00000083964, Vsx1, ENSMUSG00000082341, Nanp, Srxn1, Tcf15, Rbck1, Defb36, Id1, Cox4i2, Ttll9, Xkr7, Ccm2l, ENSMUSG00000081013, Pxmp4, Itch,
Pigu, Mir695, Acss2os, ENSMUSG00000085317, Mir499, Edem2, Mmp24os1, Uqcc1, Cnbd2, Scand1, Gm14224, Rab5if, 5430405H02Rik, Rpn2, Mroh8, Ctnnbl1, Tgm2, D630003M21Rik, Bpi, Gm826, Top1, Lpin3, Gm16751, Ptprt, 9430021M05Rik,
ENSMUSG00000096635, Jph2, Pkig, Kcnk15, Rims4, Tomm34, Matn4, Pigt, Eppin, ENSMUSG00000088226, Spata25, Mmp9, Slc12a5, Slc13a3, Eya2, ENSMUSG00000085274, Gm11465, Gm11461, Sulf2, Gm14267, Ptgis, Snai1, Gm11475, Gm14235, Adnp,
Mocs3, Dpm1, ENSMUSG00000093752, Gm14262, ENSMUSG00000086348, Pfdn4, Gm16796, ENSMUSG00000085949, Gm14273, Mims2, Ankrd60, Nelfcd, Prelid3b, Ntsr1, ENSMUSG00000087550, Birc7, Arfgap1, Col20a1, Slc2a4rg-ps, Tcea2, Myt1, Hnf4g, Impa1, Snx16, Rbis,
Ca3, Ythdf3, Armc1, ENSMUSG00000082766, Hltf, Gm37136, Ect2, 1700125G22Rik, Ghsr, Gm43344, Tmem212, ENSMUSG00000109716, Egfem1, Cldn11, Slc7a14, Zmat3, Mfn1, Actl6a, Ccdc39, ENSMUSG00000106584, Dnajc19, Gm42693, Dcun1d1, ENSMUSG00000085655, Mccc1,
Mccc1os, Trpc3, Fat4, ENSMUSG00000086181, Pcdh10, 2610316D01Rik, Setd7, Gm30074, Gm20402, Frem2, Sohlh2, Rpl13-ps6, Gm43570, Gm16129, Ssr3, ENSMUSG00000048916, Tiparp, Ptx3, Shox2, 1110032F04Rik, Gm17641, Ift80, Ppm1l, Etfdh, 4930579G24Rik,
Gria2, ENSMUSG00000056023, ENSMUSG00000102595, Arhgef11, ENSMUSG00000093230, Lrrc71, Ntrk1, Insrr, Hdgf, Mrpl24, Gm19439, ENSMUSG00000097428, Gm3764, ENSMUSG00000103574, Smg5, Paqr6, Pmf1, Gm37584, Ssr2, Syt11, Slc50a1, Ube2q1, 4632404H12Rik, Creb3l4, ENSMUSG00000105350,
Gm16048, Npr1, Ilf2, Snapin, S100a13, S100a1, Sprr1a, Riiad1, Tuft1, ENSMUSG00000085250, Rfx5, Pi4kb, Psmd4, Gabpb2, Gm16740, Gm128, Gm4349, ENSMUSG00000106383, Gm22027, Bola1, H2ac21, H2ac20, Gm15444, ENSMUSG00000106431, Gm20632,
ENSMUSG00000106587, H2ac18, Gm20634, ENSMUSG00000105610, ENSMUSG00000097041, Polr3gl, Ankrd34a, Lix1l, Rnf115, Polr3c, Acp6, Chd1l, Gm43075, Gm43120, Spag17, Gm43134, Gm43243, Ngf, Bcas2, ENSMUSG00000089999, Ppm1j, Inka2, Kcna2, Alx3, Csf1,
ENSMUSG00000105944, ENSMUSG00000105872, Taf13, Gm43097, Slc25a24, Ntng1, Rnpc3, Col11a1, Rtca, Plppr4, Snx7, Dpyd, ENSMUSG00000098097, Gm42929, Gm43157, Sec24d, Prss12, ENSMUSG00000105784, Snora24, ENSMUSG00000104960, Gm16958, Neurog2, Alpk1, Pla2g12a, Lef1os1,
Slc39a8, Mir6380, Dnajb14, Eif4e, Mir1956, Tspan5, Unc5c, ENSMUSG00000089737, Gm19166, Ccn1, ENSMUSG00000097183, Ddah1, Mcoln3, Gm10636, Rpf1, ENSMUSG00000048652, Ttll7, Gm43573, Ptgfr, Usp33, St6galnac5, 5730460C07Rik, Msh4, Ptger3, Wls,
Gm11809, Ndufaf6, Trp53inp1, Cibar1, Gm11837, Mmp16, Ttpa, Ggh, ENSMUSG00000107859, Gm11891, Klhl32, Map3k7, ENSMUSG00000083887, Rngtt, Gm11934, Spaca1, Slc35a1, Zfp292, Mob3b, ENSMUSG00000056412, Enho, Gm12406, Arid3c, Il11ra1, Tesk1,
Hint2, Clta, Polr1e, Tomm5, Trmt10b, ENSMUSG00000088892, Aldh1b1, Tmod1, ENSMUSG00000087383, Alg2, Sec61b, Plppr1, Abca1, Mexis, Fktn, Zfp462, Gm22300, Frrs1l, Zkscan16, Gng10, Ugcg, Slc31a1, Fkbp15, Pole3, 4933430I17Rik,
Zfp618, Tmem268, Brinp1, C630043F03Rik, Ptprd, Mpdz, ENSMUSG00000087592, Rps6, Gm49890, Dmrta1, Zfp352, Jun, Hook1, 9530080O11Rik, Cyp2j6, Nfia, 0610025J13Rik, Tm2d1, ENSMUSG00000088548, Kank4, Atg4c, ENSMUSG00000087332, Alg6, Lepr, Pcsk9,
Tmem59, Tceanc2, Dmrtb1, Ttc39a, Ttc39aos1, 9630013D21Rik, Trabd2b, Gm12830, ENSMUSG00000085323, Cyp4a29-ps1, Tmem275, ENSMUSG00000086417, Zswim5, ENSMUSG00000095676, Gm17114, Med8, Szt2, Gm12868, Gm12898, Cldn19, Ybx1, Edn2, Cited4, Col9a2, Mir6398,
Gm12915, Maneal, 1700125G02Rik, Gnl2, Gm40244, Trappc3, Adprs, Tekt2, Clspn, Sfpq, Gja4, Gjb4, Yars1, S100pbp, Iqcc, Gm12992, ENSMUSG00000080597, Snora16a, Snhg12, ENSMUSG00000105911, Snora73b, Med18, Themis2, Cd164l2, Wdtc1,
Slc9a1, Mir5122, Nudc, Sfn, Mir7227, Arid1a, Lin28a, Nipal3, 1700029M20Rik, ENSMUSG00000059291, Id3, Htr1d, 1700037C06Rik, Gm13001, ENSMUSG00000101493, Usp48, Rap1gap, Rap1gapos, Fam43b, Pla2g2c, Ubxn10, Pla2g2d, Pla2g5, Otud3, Tmco4,
Htr6, ENSMUSG00000110296, Nbl1, ENSMUSG00000083238, Gm52956, Pax7, ENSMUSG00000087646, Klhdc7a, Mir2139, Arhgef10l, ENSMUSG00000093071, Padi4, Sdhb, Mfap2, ENSMUSG00000085395, Hspb7, ENSMUSG00000048406, Ddi2, 4930455G09Rik, Gm13053, Tmem51, Gm13039, Prdm2, Tnfrsf8, Gm13226,
ENSMUSG00000082334, Gm13168, ENSMUSG00000073716, Gm21411, Zfp988, ENSMUSG00000082248, ENSMUSG00000081179, Agtrap, Ubiad1, Zbtb48, Tnfrsf25, Rnf207, Chd5, Gm833, Lrrc47, Trp73, ENSMUSG00000097871, Prdm16, Prdm16os, Ttc34, Hes5, Gm20421, Tmem52, Slc35e2, Tmem240,
1500002C15Rik, Mxra8, Mxra8os, AW011738, Plekhn1, ENSMUSG00000093279, Cdk14, Cfap69, Steap4, ENSMUSG00000105068, Sri, Abcb1a, Abcb4, Sema3c, Ptpn12, A930003O13Rik, Lhfpl3, Snhg26, Asb10, Mir671, 1700022A21Rik, 2900005J15Rik, Gm43972, ENSMUSG00000090671, Gm43610,
9530036O11Rik, Tyms, Gm4961, Garem2, 3110082J24Rik, Abhd1, Tcf23, Slc30a3, Gm9924, Slc4a1ap, Supt7l, Spon2, ENSMUSG00000092275, Uvssa, Tmem129, Tacc3, ENSMUSG00000106896, Poln, Haus3, Zfyve28, Cfap99, Cpz, Htra3, Gm15650, Ablim2,
Grpel1, 2210406O10Rik, Ppp2r2c, Ppp2r2cos, Tmem128, Hs3st1, Nkx3-2, Bod1l, Fbxl5, Gm43182, Cd38, Gm16015, Prom1, ENSMUSG00000072962, Tapt1, Gm42984, Adgra3, Gm42460, Dhx15, 9230114K14Rik, Ccdc149, Zcchc4, Gm40304, Stim2, Gm42640,
Pgcka1, Gm15823, Gm42725, 9130230L23Rik, ENSMUSG00000107125, Tmem33, Gm40314, C330024D21Rik, Shisa3, ENSMUSG00000106947, Gabra2, 1700071G01Rik, Lrrc66, Usp46, Snora26, Dancr, Gm43416, Chic2, Gsx2, Gm42800, Kdr, ENSMUSG00000072852, Mir5098, Polr2b, Noa1,
Epha5, Gm43057, Utp3, Btc, Gm15710, Naaa, Sdad1, Antxr2, Gm42759, ENSMUSG00000045238, Fgf5, Bmp3, Prkg2, Gm17092, Hnrnpdl, 5430416N02Rik, ENSMUSG00000098711, ENSMUSG00000098793, Gm42690, ENSMUSG00000088742, Plac8, Gm42987, Gm36793, Ptpn13, ENSMUSG00000097877,
Pkd2, ENSMUSG00000105826, Gm26872, Gm43422, 1700028K03Rik, Gfi1, ENSMUSG00000090030, Gm9850, Dgkq, Idua, Rnf212, ENSMUSG00000106028, Pgam5, Ep400, Gm15559, Chek2, Hscb, Ttc28, Gm42778, Gm42489, Cryba4, Ccdc121rt2, Gm43094, Lhfpl7, Sgsm1,
Tmem119, Selplg, Gm17122, Gm42797, Svop, Usp30, Trpv4, Gm42789, Ankrd13a, 4930515G01Rik, Ywhaq-ps2, Hnf1a, Unc119b, Coq5, Gcn1, Gm42473, B230112J18Rik, Hspb8, Pebp1, Fbxo21, ENSMUSG00000088085, Gm42545, Tesc, Med13l, Tbx3os1,
Gm5563, Tbx5, Drc10, Tpcn1, Oas2, Gm42656, Rpl6, Gm26205, Naa25, Aldh2, Gm42879, Atp2a2, Gm43412, Rhof, Hpd, ENSMUSG00000104830, Gm42651, Mir7032, Abcb9, Ogfod2, ENSMUSG00000085433, Gm42838, Dhx37, Gm43752, Glt1d1,
Tmem132d, Piwil1, ENSMUSG00000105483, Rimbp2, Gusb, Lat2, Mlxipl, Pom121, ENSMUSG00000085026, ENSMUSG00000088188, ENSMUSG00000086220, 4933404O12Rik, Fis1, Cldn15, Slc12a9, Ephb4, Fbxo24, ENSMUSG00000029720, Sp110-ps2, Spacdr, Mir25, Mir106b, Mir93, Gpc2, Stag3,
Gm43720, Zfp157, Zfp68, Gm42815, A430033K04Rik, Pdgfa, 6330403L08Rik, Uncx, Ttyh3, Iqce, Wipi2, Rnf216, Gm15709, Nptx2, Zkscan14, Zkscan5, Rnf6, Wasf3, Cdx2, Gm15409, Gm42791, 5930430L01Rik, Alox5ap, Medag, Gm42557,
Fry, N4bp2l1, Gm43598, Gng11, Glcci1, A430035B10Rik, Samtor, Gpr85, St7, ENSMUSG00000098525, ENSMUSG00000098567, ENSMUSG00000098767, ENSMUSG00000098874, Wnt16, Fam3c, ENSMUSG00000043340, Gm42547, Lrrc4, LOC118567373, ENSMUSG00000104796, Tspan33, Smo, Mir96, Mir183, Klhdc10,
Mir335, Gm13844, Nup205, Gm23435, Ptn, Tbxas1, Gm49041, Gm26008, Adck2, Tmem178b, Gm26833, Trpv5, Gm44284, Nobox, Zfp783, Zfp775, AI854703, Ccdc126, Npy, ENSMUSG00000085412, Hoxa2, 5730596B20Rik, Hoxa4, Hoxa10, Hoxa11,
ENSMUSG00000086427, ENSMUSG00000098717, ENSMUSG00000098683, ENSMUSG00000099270, Hoxa13, ENSMUSG00000098484, Tril, Prr15, Ggct, Crhr2, Lsm5, Herc6, Vopp1, Fam13a, Tigd2, Gprin3, Qrfprl, Ndnf, Gm15644, ENSMUSG00000107799, Gm42889, ENSMUSG00000105005, Mrpl35, Atoh8, Vamp5,
Kcmf1, Dnah6, Mir7232, Mir468, ENSMUSG00000108194, Dqx1, ENSMUSG00000079511, Ccdc142, Mogs, Wbp1, 1700003E16Rik, Wdr54, ENSMUSG00000098591, Gm25054, ENSMUSG00000081669, Cct7, Pradc1, Egr4, ENSMUSG00000106784, Tprkb, Nat8f1, Gm18290, Tgfa, Tia1, Gm28719,
Gm44386, Gm44369, Asprv1, Gmcl1, Gm44036, Nfu1, Gm44417, Antxr1, Gm44414, Prokr1, Cfap92, ENSMUSG00000106591, Rpn1, Gm44388, Podxl2, Plxna1, Cfap100, Gm45901, Aldh1l1, Fbln2, Gm45218, Gm45217, Grip2, 4930590J08Rik, ENSMUSG00000097462,
Gm44315, Prok2, Gm26748, 1700049E22Rik, Shq1, ENSMUSG00000084157, Ppp4r2, Pdzrn3, Cntn4, Gm15631, 0610040F04Rik, Cav3, Oxtr, Rad18, Gm44081, ENSMUSG00000108215, Setd5, Gt(ROSA)26Sor, Cpne9, Camk1, Jagn1, Prrt3, Vhl, Pparg, Tsen2,
Rpl32, Snora7a, Mbd4, Ift122, Depp1, Csgalnact2, Zfp9, Cacna1c, Pex26, A2m, 1700063H04Rik, Gm10420, C1rl, ENSMUSG00000107552, ENSMUSG00000055818, ENSMUSG00000065765, Pianp, Iffo1, Tapbpl, Tnfrsf1a, Ntf3, Kcna1, Ccnd2, Gm42738, Tspan11,
Itfg2, 2310001H17Rik, Clec12a, Gm44448, Lrp6, Mansc1, Apold1, Fam234b, Grin2b, Gm26653, Gm6728, Rerg, Ptpro, Gm7384, Recql, Golt1b, Ldhb, ENSMUSG00000107839, Stk38l, Tnni3, Gm15873, Syt5, Rpl28, Ube2s, Shisa7,
Nat14, Sbk2, Gm45069, Zim1, Peg3, Zfp954, Gm44697, ENSMUSG00000098900, ENSMUSG00000110105, Zik1, Zfp606, ENSMUSG00000109594, Nop53, ENSMUSG00000093249, Slc8a2, Sae1, Npas1, Prkd2, ENSMUSG00000074355, Rsph6a, Dmwd, Gipr, ENSMUSG00000089636, Ppm1n, Ercc1,
Ercc2, A930016O22Rik, Exoc3l2, Tomm40, Lncob1, Nectin2, Zfp93, Irgc, Cadm4, Ethe1, Zfp575, Erfl, Atp1a3, Mir6537, ENSMUSG00000108523, Erf, ENSMUSG00000108518, Tmem91, Hnrnpul1, ENSMUSG00000108415, Cyp2t4, Mia, Gm21983, Snrpa, Actmap,
ENSMUSG00000084974, Shkbp1, Blvrb, Zfp60, Zfp607a, Zfp974, Psmc4, Eid2b, Selenov, Dll3, Paf1, Med29, 1700028B04Rik, Nccrp1, Sirt2, Nfkbib, ENSMUSG00000109307, Gm26604, Mir1963, Ryr1, Gm44632, Zfp30, Zfp146, Gm5113, Gm44600,
Tbcb, Polr2i, Ovol3, E130208F15Rik, ENSMUSG00000109049, Arhgap33os, Mir9769, Dmkn, Gm44662, Fxyd7, Fxyd3, ENSMUSG00000086184, Slc7a10, Pdcd5, Gm38285, Tshz3, Uri1, AI987944, Gm17102, ENSMUSG00000092238, Gm2381, Gm17768, Gm44539, Gm44818, Klk12,
Gm36864, Syt3, Gm44646, Tbc1d17, Prr12, Fcgrt, Gm45713, Flt3l, Slc17a7, Gfy, Ftl1, ENSMUSG00000110350, Dhdh, Nucb1, 0610005C13Rik, Fut1, Ca11, Emp3, Saal1, Tsg101, Tmem86a, Gm45474, Gm44969, Htatip2, Fancf,
Gas2, Siglech, Tubgcp5, Gabrg3, Gm9962, Magel2, Mkrn3, Trpm1, Entrep2, ENSMUSG00000086232, Pcsk6, Gm20684, Snrpa1, Selenos, Gm45081, Lysmd4, 1700112J16Rik, Synm, Gm45102, Arrdc4, Gm44946, Nr2f2, Gm29295, Chaserr, AU020206,
Isg20, Hapln3, Polg, ENSMUSG00000108599, Gm45168, Rhcg, ENSMUSG00000108506, Mesp1, Sema4b, Crtc3, Gm44649, Gm45718, Alpk3, Platr32, Pde8a, Whamm, Homer2, Hdgfl3, Bnc1, ENSMUSG00000052779, Sh3gl3, Gm45089, Adamtsl3, Stard5, Gm16638,
Abhd17c, ENSMUSG00000097016, Arnt2, Rab30, ENSMUSG00000074024, ENSMUSG00000054061, Gm15416, Alg8, Omp, ENSMUSG00000109149, Gm45187, Dgat2, Map6, Gm26705, Lipt2, Kcne3, P4ha3, Plekhb1, Relt, Mir3102, ENSMUSG00000073985, Or52b4i, Cckbr, Dnhd1, Tpp1,
Or6i1-ps1, ENSMUSG00000088237, Eif3f, Tub, Lmo1, Ipo7, Adm, Galnt18, Dkk3, Rassf10, Pde3b, 4933406I18Rik, Nucb2, Gde1, Ccp110, Gprc5b, ENSMUSG00000109404, Rexo5, Eri2, Abca14, Gm9165, Eef2k, Polr3e, Mettl9, ENSMUSG00000053358,
Scnn1g, Ndufab1, Chp2, Prkcb, Nsmce1, Nfatc2ip, Gm45141, Sgf29, 2510046G10Rik, Bola2, Slx1b, Coro1a, Tlcd3b, Fimp1, Ino80e, Hirip3, Kctd13, Sez6l2, Asphd1, ENSMUSG00000064429, Cd2bp2, Zfp747l1, Fbrs, Zfp629, Stx4a,
Tial1, Gm32816, Gm45121, Plpp4, Nsmce4a, Hmx2, Eef1akmt2, ENSMUSG00000110026, Gm45278, Ebf3, Ppp2r2d, Mapk1ip1, Kndc1, Gm16201, Msx3, Fuom, Syce1, Zfp941, Ifitm2, Ifitm3, Ano9, Drd4, Cend1, Cracr2b, Chid1,
Dusp8, ENSMUSG00000109958, Krtap5-21, ENSMUSG00000109936, Mir483, Trpm5, Nap1l4, Ccnd1, Stxbp2, Evi5l, Gm7461, Gm6410, Gm44621, ENSMUSG00000047935, ENSMUSG00000092656, Sox1, Gm33326, Tfdp1, Tmem255b, 1700029H14Rik, Coprs, Gm37844, Xkr5, Nek5, Ckap2,
Gm24735, Ank1, Gm15816, Htra4, Tacc1, ENSMUSG00000109674, ENSMUSG00000109953, Rnf122, LOC139432820, Gm39157, Trmt9b, B430010I23Rik, Gm16192, Pcm1, Asah1, Pdlim3, Slc25a4, Rwdd4a, Trappc11, Gm31786, ENSMUSG00000109944, Hpgd, Fbxo8, Cep44, Hand2,
Hand2os1, 2500002B13Rik, Hpf1, Clcn3, ENSMUSG00000045746, Ddx60, Gm45418, Sgo2b, Cpe, Gm45518, Tktl2, Sh2d4a, 1700125H03Rik, Zfp964, Cilp2, Hapln4, ENSMUSG00000079033, Pde4c, Pik3r2, ENSMUSG00000100691, Mir7240, Arrdc2, Slc5a5, Babam1, Ushbp1,
Plvap, B3gnt3, Fcho1, Zfp709, Zfp961, Tpm4, Calr3, 1700030K09Rik, ENSMUSG00000074235, Ednra, 1700092C02Rik, Lsm6, Zfp827, Smarca5, Usp38, Rnf150, Ucp1, Tecr, Mir1199, Mir181c, Mir181d, Zswim4, Gadd45gip1, Rad23a, Farsa,
ENSMUSG00000003812, Get3, ENSMUSG00000098534, Adcy7, Brd7, ENSMUSG00000109669, Slc6a2, ENSMUSG00000110714, Mt3, Herpud1, Cpne2, Pllp, Katnb1, Gm31036, Kifc3, Sap18b, Slc38a7, Tk2, Rrad, Gm33023, Plekhg4, Atp6v0d1, ENSMUSG00000104168, Agrp, Gm5914,
1110028F18Rik, Tmed6, Terf2, Mir7075, Cyb5b, Txnl4b, Dhx38, Tle7, Cog4, Sf3b3, Exosc6, Mlkl, Kars1, Terf2ip, Mon1b, Wwox, Atmin, Cotl1, Mir7687, ENSMUSG00000097702, Foxc2, Jph3, Gm37497, Ankrd11, Tcf25,
Drc4, ENSMUSG00000095376, ENSMUSG00000095749, Rhou, Acta1, Egln1, Disc1, Sipa1l2, Pcnx2, A730098A19Rik, Map3k21, Slc35f3, Coa6, Gm32856, Alkbh8, ENSMUSG00000092896, Pgr, Mtmr2, ENSMUSG00000111085, ENSMUSG00000111330, Vstm5, Fat3, Zfp426, Fbxl12os, Gm48069,
Pin1, Pde4a, S1pr5, Gm48303, Cdkn2d, Dock6, Elavl3, Gm48478, Zfp599, Gm39307, Zfp810, Bmper, Dpy19l1, Gm47772, Dpy19l2, ENSMUSG00000111275, B3gat1, Opcml, Ntm, Adamts15, ENSMUSG00000097701, Aplp2, Gm7244, Arhgap32, Ddx25,
Pus3, Gm48716, Pknox2, Tmem218, Slc37a2, Gm48081, Robo3, AW551984, ENSMUSG00000111504, Mir100hg, Sorl1, Tbcel, C1qtnf5, Nherf4, Hyou1, ENSMUSG00000111088, ENSMUSG00000060380, Ddx6, Gm47964, Tmprss13, Cep164, Tagln, 4930448E22Rik, Gm22659, Nnmt,
ENSMUSG00000111570, Cldn25, Zw10, ENSMUSG00000105991, Drd2, Gm11149, Plet1, Tex12, Sdhd, Timm8b, Layn, 2010007H06Rik, Pou2af3, Poglut3, 4930550C14Rik, Npat, Atm, Dmxl2, Dnaja4, Tspan3, ENSMUSG00000076281, Imp3, Sin3a, Stra6, Mir6385,
Insyn1, Bbs4, Larp6, I730028E13Rik, ENSMUSG00000111033, Gm34424, ENSMUSG00000111232, Spesp1, Itga11, Gm10653, ENSMUSG00000093759, Ints14, ENSMUSG00000095738, Kbtbd13, Pif1, Zfp609, Ciao2a, Ca12, ENSMUSG00000074232, Lactb, Mir190a, M5C1000I18Rik, C2cd4b, C2cd4a, Vps13c,
B230323A14Rik, Foxb1, Myo1e, ENSMUSG00000094366, Gm10642, Aldh1a2, Polr2m, Myzap, Gm20509, Khdc3, Gm27211, Mlip, Fbxo9, Gsta4, Gm47430, Myo6, ENSMUSG00000097241, Elovl4, ENSMUSG00000056031, Prss35, Cep162, Tbx18, Nt5e, Rasgrf1, Ctsh,
Zic1, Plscr4, Paqr9, Pxylp1, Spsb4, Nmnat3, Foxl2, Foxl2os, Cldn18, ENSMUSG00000111258, Rab6b, Srprb, Tmem108, Pik3r4, ENSMUSG00000086296, Acy1, Gm17041, Gm17118, Hyal1, Hyal3, Naa80, Traip, Gmppb, Bsn, Gm37247,
Amt, P4htm, Arih2, ENSMUSG00000095798, Uqcrc1, Trex1, Gm7628, Nme6, ENSMUSG00000070282, Mir6236, Ccdc12, Gm42470, Prss43, ENSMUSG00000089082, Trank1, Pdcd6ip, Susd5, ENSMUSG00000097821, Gm48007, Eomes, Itga9, Acaa1b, Myd88, Acaa1a, Scn10a,
Gm47043, Rpsa, 5830454E08Rik, Gm18101, 1700020M21Rik, 4930593C16Rik, Ulk4, ENSMUSG00000110863, Vipr1, Lyzl4, Klhl40, Gm47108, Gask1a, Gm47126, Zfp445, Shroom4, Prickle3, Gpkow, Wdr45, Gm45208, Tfe3, Kcnd1, Pim2, Slc35a2, Ebp,
B630019K06Rik, 1810030O07Rik, Maob, Efhc2, Slc9a7, Rp2, Timp1, Syn1, Zfp182, Wdr44, Lamp2, Cul4b, C1galt1c1, Thoc2, Aifm1, Fsip2l, Firre, Mir351, Mir503hg, Smim10l2a, Gm2155, Slc9a6, Fhl1, Zic3, Sox3,
ENSMUSG00000087565, Fmr1, ENSMUSG00000098736, Styx-ps, Eola1, Tmem185a, Zfp275, Zfp92, Gm26726, Idh3g, Ssr4, Tktl1, Emd, Tafazzin, Fam50a, Ikbkg, G6pdx, Vbp1, Cfap47, ENSMUSG00000088097, Dmd, Gk, Pola1, Pcyt1b, Eif2s3x

Transcription factor: Klf5 (Kruppel-like transcription factor 5)
